serine hydrolase activity (GO:0017171)
Mus musculus, miEAA, GO Annotations indirect mature

microRNAs (16):
- mmu-miR-669m-3p
- mmu-miR-15a-5p
- mmu-miR-466d-3p
- mmu-miR-223-3p
- mmu-miR-467g
- mmu-miR-297b-3p
- mmu-miR-377-3p
- mmu-miR-342-3p
- mmu-miR-132-3p
- mmu-miR-466a-3p
- mmu-miR-542-3p
- mmu-miR-3100-3p
- mmu-miR-466n-3p
- mmu-miR-34b-5p
- mmu-miR-669f-3p
- mmu-miR-466e-3p
